Organism: Homo sapiens
Source: TFLink, small-scale evidence

Targets (12):
- DLGAP3 (DLG associated protein 3): inferred by curator [TRRUST]; PMID 29087512, 19536094
- NR2F6 (nuclear receptor subfamily 2 group F member 6): chromatin immunoprecipitation assay, inferred by curator [GTRD, ReMap, TRRUST]; PMID 27924024, 29087512, 29126285, 15955695
- NRIP1 (nuclear receptor interacting protein 1): inferred by curator [TRRUST]; PMID 16923809, 29087512
- AHR (aryl hydrocarbon receptor): chromatin immunoprecipitation assay, inferred by curator [ReMap, TRRUST]; PMID 10620335, 29087512, 29126285
- SNAI1 (snail family transcriptional repressor 1): chromatin immunoprecipitation assay, inferred by curator [GTRD, ReMap, TRRUST]; PMID 27924024, 29087512, 29126285, 15955695
- DAP3 (death associated protein 3): chromatin immunoprecipitation assay, inferred by curator [GTRD, TRRUST]; PMID 29087512, 19536094, 27924024
- PDK4 (pyruvate dehydrogenase kinase 4): chromatin immunoprecipitation assay, inferred by curator [GTRD, IntAct_via_DoRothEA, ReMap]; PMID 24234451, 29126285, 27924024, 22078881
- SNAI2 (snail family transcriptional repressor 2): inferred by curator [TRRUST]; PMID 29087512, 15955695
- NR2F1 (nuclear receptor subfamily 2 group F member 1): inferred by curator [TRRUST]; PMID 29087512, 15955695
- PNRC1 (proline rich nuclear receptor coactivator 1): chromatin immunoprecipitation assay, inferred by curator [GTRD, ReMap, TRRUST]; PMID 27924024, 29087512, 29126285, 10894149
- CYP19A1 (cytochrome P450 family 19 subfamily A member 1): DNase I footprinting, chromatin immunoprecipitation assay, electrophoretic mobility shift assay, inferred by curator [HTRI, TRRUST]; PMID 9865725, 15955695, 20351196, 11973645, 29087512, 22900683 and 1 more
- SP1 (Sp1 transcription factor): chromatin immunoprecipitation assay, inferred by curator [FANTOM4_via_DoRothEA, ReMap]; PMID 29126285, 20211142, 15670765

Transcription factor: ESRRA (estrogen related receptor alpha)
